Organism: Mus musculus
Source: MSigDB 2026.2.Mm, Reactome pathways

Members (43):
Psmd1 Uba52rt Ubb Nek2 Psma3 Psmd6 Psmb7 Psma5 Psmb3 Psmc1 Ubc Gsk3b Psma4 Psma2 Psma7 Psmc6 Cops5 Psmb6 Psmb1 Cd274 Cul1 Psma6 Psmc5 Psmd13 Psmd3
Psma1 Psmc2 Adrm1 Psmc4 Uba52 Psmc3 Psmd8 Psmb5 Rps27a Psmd12 Psmd2 Psmd7 Psmb2 Psmd14 Psmd11 Psmb4 Skp1 Rbx1

Gene list: REACTOME_GSK3B_MEDIATED_PROTEASOMAL_DEGRADATION_OF_PD_L1_CD274
GSK3B-mediated proteasomal degradation of PD-L1(CD274)
Exact source: R-MMU-9929356
